Organism: Homo sapiens
Source: GenCC gene-disease validity submissions

Genes (1):
- GM2A (ganglioside GM2 activator): definitive (autosomal recessive, ClinGen) PMID:1915858 PMID:8244332; strong (autosomal recessive, Genomics England PanelApp); strong (autosomal recessive, Labcorp Genetics (formerly Invitae)) PMID:8900233 PMID:10364519; definitive (autosomal recessive, G2P) PMID:1915858 PMID:8244332; 2 more

Disease: Tay-Sachs disease AB variant
Identifier: MONDO:0010099
